Hypogeusia
Homo sapiens, Human Phenotype Ontology gene annotations

A decreased ability to perceive flavor.

Identifier: HP:0000224
Synonyms: Decreased taste; Decreased taste sensation
Parent terms: is a Abnormality of taste sensation

Genes with this phenotype in their diseases (6):
- ELP1 (elongator acetyltransferase complex subunit 1): Riley-Day syndrome (OMIM:223900)
- KIF1A (kinesin family member 1A): neuropathy, hereditary sensory and autonomic, type 2A (OMIM:201300)
- RETREG1 (reticulophagy regulator 1): neuropathy, hereditary sensory and autonomic, type 2A (OMIM:201300)
- SCN9A (sodium voltage-gated channel alpha subunit 9): neuropathy, hereditary sensory and autonomic, type 2A (OMIM:201300)
- SLC39A4 (solute carrier family 39 member 4): acrodermatitis enteropathica (OMIM:201100)
- WNK1 (WNK lysine deficient protein kinase 1): neuropathy, hereditary sensory and autonomic, type 2A (OMIM:201300)
